# polysaccharide metabolic process

Organism: Candida parapsilosis CDC317
Source: Gene Ontology annotations
Aspect: biological process
Evidence codes: IEA electronic annotation

The chemical reactions and pathways involving a polysaccharide, a polymer of many (typically more than 10) monosaccharide residues linked glycosidically.

Genes annotated directly (1):
- SGA1 (glucan 1,4-alpha-glucosidase): acts upstream of or within, IEA

Further genes annotated to more specific terms (10):
- CPAR2_404060 (uncharacterized protein)
- CPAR2_404070 (uncharacterized protein)
- CPAR2_700340 (17-beta-hydroxysteroid dehydrogenase-like protein)
- FKS1
- FKS2
- GDB1 (bifunctional 4-alpha-glucanotransferase/amylo-alpha-1,6-glucosidase)
- GSL1 (Gsl1p)
- PGA4 (1,3-beta-glucanosyltransferase)
- PHR2 (1,3-beta-glucanosyltransferase)
- XOG1 (glucan 1,3-beta-glucosidase)

Identifier: GO:0005976
Synonyms: polysaccharide metabolism
Parent terms: is a carbohydrate metabolic process; is a macromolecule metabolic process
Child terms with annotated genes: polysaccharide biosynthetic process (8); cell wall polysaccharide metabolic process (5); glucan metabolic process (10)
